Organism: Mus musculus
Source: miEAA, GO Annotations indirect mature

microRNAs (57):
mmu-miR-466k, mmu-miR-758-3p, mmu-miR-1981-5p, mmu-miR-710, mmu-miR-148a-3p, mmu-miR-672-3p, mmu-miR-3087-3p, mmu-miR-19a-3p, mmu-miR-466l-5p, mmu-miR-7b-5p, mmu-miR-130b-3p, mmu-miR-1971, mmu-miR-466f-3p, mmu-miR-324-3p, mmu-miR-3473c, mmu-miR-344-3p, mmu-miR-466i-5p, mmu-miR-3471, mmu-miR-1927, mmu-miR-5125, mmu-miR-466d-5p, mmu-miR-466q, mmu-miR-301b-3p, mmu-miR-3110-3p, mmu-miR-19b-3p,
mmu-miR-150-5p, mmu-miR-128-3p, mmu-miR-3110-5p, mmu-miR-3470b, mmu-miR-541-5p, mmu-miR-301a-3p, mmu-miR-129-5p, mmu-miR-1958, mmu-miR-669c-3p, mmu-miR-291a-3p, mmu-miR-590-3p, mmu-miR-509-5p, mmu-miR-149-5p, mmu-miR-34b-5p, mmu-miR-5127, mmu-miR-125b-2-3p, mmu-miR-152-3p, mmu-miR-148b-3p, mmu-miR-495-3p, mmu-miR-145a-5p, mmu-miR-1192, mmu-miR-878-5p, mmu-miR-130a-3p, mmu-miR-467f, mmu-miR-190a-5p,
mmu-miR-105, mmu-miR-344c-3p, mmu-miR-302a-3p, mmu-miR-302b-3p, mmu-miR-295-3p, mmu-miR-294-3p, mmu-miR-302d-3p

microRNA set: cholinergic synapse (GO:0098981)
